Organism: Rattus norvegicus
Source: Gene Ontology annotations
Aspect: molecular function
Evidence codes: IEA electronic annotation

Genes annotated directly: enables, IEA (4):
- Naa20 (N(alpha)-acetyltransferase 20, NatB catalytic subunit)
- Naa30 (N(alpha)-acetyltransferase 30, NatC catalytic subunit)
- Naa50 (N(alpha)-acetyltransferase 50, NatE catalytic subunit)
- Naa60 (N(alpha)-acetyltransferase 60, NatF catalytic subunit)

GO term: protein N-terminal-methionine acetyltransferase activity
Catalysis of the reaction: acetyl-CoA + N-terminal L-methionyl-[protein] = CoA + H+ + N-terminal N(alpha)-acetyl-L-methionyl-[protein].
Identifier: GO:0120518
Synonyms: peptide-methionine-alpha-N-acetyltransferase activity
Parent terms: is a protein-N-terminal amino-acid acetyltransferase activity
